Relations of Homo sapiens QNG1 in curated interaction databases, through Pathway Commons

QNG1 interacts with ABCC6 (BioGRID) [PMID 29704455]; BCAR1 (BioGRID) [PMID 33001583]; DPYD (BioGRID) [PMID 26344197]; DUSP21 (BioGRID) [PMID 27432908]; DUSP28 (BioGRID) [PMID 27432908]; ELAVL1 (BioGRID) [PMID 19322201]; EMX2 (BioGRID) [PMID 33961781]; FAM163B (BioGRID) [PMID 33961781]; FH (BioGRID) [PMID 26344197]; HNF4A (BIND) [PMID 14988562]; IMMP1L (IntAct/BioGRID) [PMID 31617661]; ITPA (BioGRID) [PMID 26344197]; LRRK2 (IntAct) [PMID 31046837]; MEOX2 (BioGRID) [PMID 32296183]; MYC (BioGRID) [PMID 29467282]; NANS (BioGRID) [PMID 35831314]; NAXD (BioGRID) [PMID 26344197]; NEDD8 (BioGRID) [PMID 26344197]; NIF3L1 (IntAct/BioGRID) [PMID 28514442]; NMRAL1 (BioGRID) [PMID 26344197]; NR2C2 (BioGRID) [PMID 30463901]; NTRK1 (BioGRID) [PMID 25921289]; NTSR1 (BioGRID) [PMID 33961781]; PKM (BioGRID) [PMID 26344197]; POLL (IntAct/BioGRID) [PMID 26186194, 28514442, 33961781].
QNG1 interacts with PPIAL4G (IntAct/BioGRID) [PMID 28514442]; PRKD2 (BioGRID) [PMID 33961781]; PRKN (BioGRID) [PMID 35256949]; PRNP (IntAct/BioGRID) [PMID 29791485]; RFESD (BioGRID) [PMID 35831314]; SLC16A2 (BioGRID) [PMID 33961781]; TRIM28 (BioGRID) [PMID 29955894]; TRIM67 (BioGRID) [PMID 36215168]; UBXN7 (BioGRID) [PMID 33961781]; XKR4 (BioGRID) [PMID 33961781].